regulation of systemic arterial blood pressure by atrial natriuretic peptide
Homo sapiens, Gene Ontology annotations

The regulation of blood pressure mediated by the signaling molecule atrial natriuretic peptide.

Identifier: GO:0003050
Synonyms: blood pressure regulation by atrial natriuretic peptide
Parent terms: is a regulation of systemic arterial blood pressure by hormone
Aspect: biological process
Evidence codes: IEA electronic annotation; IMP mutant phenotype; ISS sequence or structural similarity

Genes annotated directly (2):
- CORIN (corin, serine peptidase): involved in, IMP PMID:22437503; ISS; IEA
- RASL10B (RAS like family 10 member B): involved in, ISS
